Nocardia uniformis subsp. tsuyamanensis: curated Gene Ontology annotations
Source: UniProt-GOA
Evidence codes: EXP inferred from experiment

isonocardicin synthase activity (molecular function, GO:0050007)
- nat (Isonocardicin synthase): enables, EXP PMID:9804844

nocardicin-A epimerase activity (molecular function, GO:0050143)
- nocJ (Nocardicin C-9' epimerase): enables, EXP PMID:15252031
